Organism: Homo sapiens
Source: ChEA3 tissue library, retina
Content: genes co-expressed with the factor in samples of this tissue

Co-expressed genes (300):
UHRF2P1, BMP2KL, MKRN5P, AIMP1P1, RP1-37M3.8, RP11-22B10.3, PSMD10P1, METTL21AP1, RP11-75A9.3, DDX3P1, CCDC134, ZNF543, USP9X, ZNF407, PPEF2, RLIM, TIMM9P2, ZNF805, ZNF8-ERVK3-1, SERPIND1, RP4-620E11.4, SMG1P1, MTND1P32, ZNF236, RPS3P1,
PRR14L, TNRC6B, CTA-331F8.1, AL109923.1, RNF11P2, MTND4P32, HAPSTR1, RP11-231N9.1, NF1, GCNT7, C20orf144, MACF1, MTND5P26, RPL12P11, ACTG1P10, MKLN1, GJA6P, RPS3P2, NRSN1, RP11-123C21.3, PTPRS, MGA, ZNF573, ITCH, BRWD1,
BNIP3P40, RP1-315G1.1, DNAH14, U51561.1, EIF4E2P1, DOCK4, RP11-210K20.6, RBMXL3, THOC5, GNL3L, GAPVD1, RP11-82O19.2, SFR1P1, RP11-95J11.1, PARD6B, PATJ, RP11-177N22.2, RP11-613C6.4, RIMBP3, FOXK1, TCF20, BACH1, KIF16B, UBR4, DEPDC5,
RP11-687F6.4, ZNF587B, MORF4L1P5, EXOSC6, PANK2, HMGN1P2, BRD1, RP11-411G7.2, RREB1, CDC42EP3P1, SH3GL1P1, CTD-3138B18.4, ZNF121, CTD-2522E6.4, PLLP, DIDO1, CDC42P1, NDUFA9P1, WDR74, DYNC1H1, FNIP1, BANP, MED13, RPL31P58, AP000769.1,
HORMAD1, ZNF808, NFAT5, EXOC6B, NCOA3, USP31, CPSF1P1, RP11-1029M24.4, ZNF335, RP11-54I5.1, RPS3P7, RBPMSLP, RNF213, SETX, RP11-164H5.1, RP11-686G8.1, AP005242.1, RPL36AP33, SMG1P3, AC007919.19, GDAP2, GAN, RPL7P57, CHD6, CTD-2024I7.1,
MFSD1P1, FGD6, HUWE1, CLCP1, CCNJP2, RP11-3K24.2, MTCYBP32, ZNFX1, SLCO4A1, CDK12, FAF1, CPLANE1, SMYD4, PHF20, LMBR1, NDUFB4P10, RP1-168P16.3, RP11-11M20.2, RP5-1041C10.3, DDX3P2, SF3A3P1, DUXAP8, DUXAP9, NCOR1, RP11-635N19.2,
PTK2, HIGD1AP16, PLEK2, ZNF354B, AL589743.1, FDX1P1, PIAS2, STK4, BRI3BPP1, RALGAPA2, ZNF283, ARHGEF16, EREG, AC002075.3, TANGO6, RBM15, H2AZP6, COX6B1P3, SAMD11P1, NBEAP3, RP11-1029F8.1, RP5-1049G16.4, ZNF749, DHX8, VPS13D,
AK3P5, CDYL, NDUFA3P1, SLX4, RP11-429A20.2, MICAL3, BANF1P1, CARMIL1, CDC42BPA, EIF3FP1, RAB3D, HOXD9, NBEAL1, ENO1P3, KPNA6, ESCO1, RP3-323B6.1, AC013467.1, RP11-449H3.3, RP11-162A12.3, HAVCR1, AC012314.19, RP11-182I10.2, PCNPP4, ACP4,
HSPE1P26, PISD, TIMD4, SMG1P4, DNM1P47, JTBP1, AL356585.1, AL356585.2, NFU1P2, YBX1P8, RP5-967N21.7, RP13-492C18.2, AIMP1P2, GEMIN8P3, RP11-315D13.1, SFTPA1, SLX4IP, LRP5L, PDHA1P1, RP3-408N23.4, RP11-295B17.6, CTD-2331H12.8, PAX8, RP11-391L3.5, RP11-269G24.8,
CDCP1, ADAT1, ATP6V0E1P1, TYMP, RP3-522J7.5, RESF1, H2AC20, AL049758.2, HOXD11, PKD1P5, BTF3P6, SMAD2, HOXD10, DIP2A, TOP3A, ZNF91, H2AB3, ICE1, TRAPPC10, NDUFB10P2, ADGRG6, NF2, MCM8, H2AZP4, MIDEAS,
ZNF264, TGFA, TCL1B, MRPL42P6, PSORS1C2, RP11-87N3.6, AC013444.1, RP11-182I10.1, RP11-365D23.4, AL590762.10, ZNF415P1, USP34, NLRP3P1, ZNF587P1, SPTBN1, BLZF2P, AC096949.1, MTCO1P19, SFTPA2, RPEP4, COX6CP1, TOR1AIP2, TRIO, YES1P1, RP11-252A24.2,
KRT18P5, FLNB, RPS5P2, TNFSF18, HOXC9, HERC2, IRAK2, PDZK1IP1, RIMKLBP1, NUP155, MACROD2, FDPSP7, ZNF324, FP325331.1, RP11-191L9.5, CEP104, RP11-236P24.1, HELZ2, PAX2, ITGB3, NEURL3, KRT18P60, CCT4P2, IL17C, BRWD3

Transcription factor: ZNF460 (zinc finger protein 460)
